sexual reproduction
Xenopus tropicalis, Gene Ontology annotations

A type of reproduction that combines the genetic material of two gametes (such as a sperm or egg cell or fungal spores). The gametes have an haploid genome (with a single set of chromosomes, the product of a meiotic division) and combines with one another to produce a zygote (diploid).

Identifier: GO:0019953
Parent terms: is a reproductive process
Child terms with annotated genes: gamete generation (128); fertilization (40); meiotic cell cycle (101)
Aspect: biological process
Evidence codes: IBA biological aspect of ancestor

Genes annotated directly: involved in, IBA (10):
- crisp-a
- crisp1.11 (cysteine-rich secretory protein 1 gene 11)
- crisp2l (cysteine-rich secretory protein 2-like)
- crispl (crisp-like)
- crisp1.6 (cysteine-rich secretory protein 1 gene 6)
- LOC100490275
- crisp1.7 (cysteine-rich secretory protein 1 gene 7)
- serotriflin (serotriflin)
- crisp1.3 (cysteine-rich secretory protein 1 gene 3)
- LOC100497187 (Golgi-associated plant pathogenesis-related protein 1-like)

Further genes annotated to more specific terms (240):
rfx2, cfap44, shoc1, zp3.2, mei4, sgo1, atm, syce1, tex15, btbd18, LOC100490189, msh5, eme1, cfap47, cfap61, m1ap, LOC100487305, ncapd3, izumo1.2, ddx3x, rad54b, LOC101730880, tmprss15, zar1, dazl,
cfap206, LOC105947023, tubgcp6, trpc3, tdrd5, brme1, alkbh5, LOC101733112, mre11, rmi1, nanos3, smc3, fndc3a, spam1, adgb, mov10l1, LOC105946870, XB5905938, meioc, nme5, tubgcp3, LOC101732810, mei1, tubgcp2, brdt,
iho1, ttll1, ropn1l, larp7, tubg1, rad51d, zp3, LOC100489248, ovch1, katnal1, LOC116409496, spo11, spata6l, tmem81, c4h1orf146, sycp1, rnf212b, spa17, pkmyt1, terb2, LOC105947920, ift25, tpgs1, cenps, terb1,
rabggtb, mea1, XB5950141, majin, ercc4, fkbp6, dcaf13, cnbd2, hormad1, LOC116409788, zp4.2, sycp3, mael, LOC116408313, zar1l2, cfap65, nr0b1, msh4, LOC116411000, LOC100485551, gmcl1, jag2, ift20, tex14, iftap,
pmfbp1, rad50, aurka, nanos1, LOC116411577, six6os1, pafah1b2, trmt9bl, spire2, trip13, stau1, ttc12, XB5759208, zpbp2, eme2, nanos2, LOC116412122, tdrd7, tubgcp5, XB5723326, tdrd6, nicol1, incenp, LOC100488959, astl,
LOC116411715, ttll5, LOC100497408, snrnp200, tcfl5, stra8, LOC101734221, LOC108647852, fignl1, izumo1, tdrd12, cenpx, dnah12, rnf212, top2a, kash5, trpc6, tubgcp4, cfap43, xrn2, tdrkh, agfg1, rsph1, top2b, LOC100486631,
zp2, hfm1, LOC101730911, mnd1, sass6, cfap157, ar, mtrr, cenpc, XB5892359, ncaph2, spmap2, armc2, meiob, spata6, ndc80, yif1b, LOC116408257, iqcg, LOC100496251, ttll3, rad51, syce3, trim36, drc7,
rad51c, tdrd1, ttk, fancd2, cdca2, LOC100490933, piwil4, LOC100487784, hus1, LOC116410516, ccnb1ip1, sec23ip, trpc2, LOC100497024, LOC100493511, acr.2, tdrp, spin1, LOC100496184, mki67, piwil3, spaca6, cntd1, meioc.2, dmc1,
piwil1, ncapd2, dnd1, tex11, LOC101733280, zp4, brip1, nell2, topaz1, cecr2, sgo2, LOC100495973, cdyl, ovch2, LOC100494768, psmc3ip, abhd2, ddx4, pld6, rad54l, espl1, grb2, sgo2p, zglp1, slx4,
cxcr4, spata22, katnal2, syce2, spmip7, mus81, pum1, lgr4, dennd1b, ankle1, piwil2, spire1, zar1l, mettl14, spef2
